MYOD1
Homo sapiens, miEAA, TransmiR Transcription factors precursor

microRNAs (316):
hsa-mir-548ax, hsa-mir-3155b, hsa-mir-6820, hsa-mir-6739, hsa-mir-6811, hsa-mir-551b, hsa-mir-2116, hsa-let-7c, hsa-mir-6073, hsa-mir-4269, hsa-mir-542, hsa-mir-181a-2, hsa-mir-4466, hsa-mir-6881, hsa-mir-4299, hsa-mir-6859-3, hsa-mir-4420, hsa-mir-6127, hsa-mir-1287, hsa-mir-8087, hsa-mir-6726, hsa-mir-5088, hsa-mir-1204, hsa-mir-6124, hsa-mir-12119,
hsa-mir-130b, hsa-mir-7853, hsa-mir-1228, hsa-mir-4698, hsa-mir-6823, hsa-mir-6806, hsa-mir-181c, hsa-mir-6506, hsa-mir-183, hsa-mir-16-1, hsa-mir-5009, hsa-mir-4777, hsa-mir-3972, hsa-mir-6785, hsa-mir-3154, hsa-mir-450b, hsa-mir-942, hsa-mir-6730, hsa-mir-4759, hsa-mir-4700, hsa-mir-1273h, hsa-mir-6779, hsa-mir-635, hsa-mir-4793, hsa-mir-4632,
hsa-mir-130a, hsa-mir-6809, hsa-mir-2392, hsa-mir-99b, hsa-mir-4306, hsa-mir-6728, hsa-mir-1293, hsa-mir-602, hsa-mir-4775, hsa-mir-4633, hsa-mir-548d-1, hsa-mir-150, hsa-mir-208b, hsa-mir-6081, hsa-mir-5094, hsa-mir-1304, hsa-mir-8082, hsa-mir-1286, hsa-mir-548ag-2, hsa-mir-1206, hsa-mir-6746, hsa-mir-1587, hsa-mir-6736, hsa-mir-6816, hsa-mir-580,
hsa-mir-3684, hsa-mir-4664, hsa-mir-1250, hsa-mir-1-1, hsa-mir-5695, hsa-mir-6835, hsa-mir-33a, hsa-mir-938, hsa-mir-3652, hsa-mir-604, hsa-mir-26a-1, hsa-mir-3183, hsa-mir-4749, hsa-mir-1255a, hsa-mir-6757, hsa-mir-4521, hsa-mir-6825, hsa-mir-3179-2, hsa-mir-4485, hsa-mir-5003, hsa-mir-4639, hsa-mir-1244-1, hsa-mir-1245a, hsa-mir-2355, hsa-mir-6801,
hsa-mir-6838, hsa-mir-365a, hsa-mir-3680-2, hsa-mir-3686, hsa-mir-3605, hsa-mir-26a-2, hsa-mir-6800, hsa-mir-298, hsa-mir-3179-1, hsa-mir-3941, hsa-mir-3164, hsa-mir-450a-1, hsa-mir-548f-1, hsa-mir-589, hsa-mir-6798, hsa-mir-6844, hsa-mir-1225, hsa-mir-548c, hsa-mir-1180, hsa-mir-6888, hsa-mir-4531, hsa-mir-6831, hsa-mir-6079, hsa-mir-4287, hsa-mir-6717,
hsa-mir-3160-2, hsa-mir-4297, hsa-mir-641, hsa-mir-600, hsa-mir-4479, hsa-mir-3160-1, hsa-mir-6769a, hsa-mir-7844, hsa-mir-486-1, hsa-mir-4536-2, hsa-mir-924, hsa-mir-770, hsa-mir-6070, hsa-mir-4519, hsa-mir-4458, hsa-mir-6804, hsa-mir-1255b-2, hsa-mir-3922, hsa-mir-609, hsa-mir-590, hsa-mir-4290, hsa-mir-6859-4, hsa-mir-3680-1, hsa-mir-619, hsa-mir-4506,
hsa-mir-1913, hsa-mir-3202-1, hsa-mir-6080, hsa-mir-3191, hsa-mir-425, hsa-mir-190a, hsa-mir-6508, hsa-mir-12136, hsa-mir-3529, hsa-mir-3189, hsa-mir-8077, hsa-mir-6803, hsa-mir-191, hsa-mir-3139, hsa-mir-99a, hsa-mir-6765, hsa-mir-548h-5, hsa-mir-4655, hsa-mir-153-1, hsa-mir-484, hsa-mir-3609, hsa-mir-4711, hsa-mir-4710, hsa-mir-4488, hsa-mir-4706,
hsa-mir-3606, hsa-mir-5706, hsa-mir-133a-2, hsa-mir-22, hsa-mir-5194, hsa-mir-4672, hsa-mir-5690, hsa-mir-4635, hsa-mir-6500, hsa-mir-4536-1, hsa-mir-185, hsa-mir-558, hsa-mir-3678, hsa-mir-7846, hsa-mir-4301, hsa-mir-133b, hsa-mir-5681a, hsa-mir-671, hsa-mir-4435-1, hsa-mir-4796, hsa-mir-6829, hsa-mir-5571, hsa-mir-483, hsa-mir-455, hsa-mir-1243,
hsa-mir-3925, hsa-mir-606, hsa-mir-6846, hsa-mir-378a, hsa-mir-6843, hsa-mir-4534, hsa-mir-1296, hsa-let-7e, hsa-mir-96, hsa-mir-133a-1, hsa-mir-11401, hsa-mir-4316, hsa-mir-548f-5, hsa-mir-648, hsa-mir-5008, hsa-mir-3188, hsa-mir-548aa-2, hsa-mir-339, hsa-mir-3934, hsa-mir-4486, hsa-mir-6845, hsa-mir-661, hsa-mir-762, hsa-mir-4649, hsa-mir-4758,
hsa-mir-5585, hsa-mir-32, hsa-mir-3198-2, hsa-mir-4724, hsa-mir-1207, hsa-mir-149, hsa-mir-206, hsa-mir-3158-1, hsa-mir-1307, hsa-mir-3179-3, hsa-mir-3193, hsa-mir-4676, hsa-mir-181d, hsa-mir-3159, hsa-mir-550a-2, hsa-mir-3648-2, hsa-mir-6513, hsa-mir-3131, hsa-mir-199b, hsa-mir-3158-2, hsa-mir-181b-2, hsa-mir-554, hsa-mir-8066, hsa-mir-450a-2, hsa-mir-6802,
hsa-mir-4780, hsa-mir-4260, hsa-mir-5700, hsa-mir-210, hsa-mir-3163, hsa-mir-3936, hsa-mir-3177, hsa-mir-5688, hsa-mir-125a, hsa-mir-3065, hsa-mir-6758, hsa-mir-4764, hsa-mir-6879, hsa-mir-568, hsa-mir-9986, hsa-mir-12117, hsa-mir-4421, hsa-mir-5587, hsa-mir-26b, hsa-mir-6075, hsa-mir-548ap, hsa-mir-6868, hsa-mir-125b-2, hsa-mir-1236, hsa-mir-296,
hsa-mir-193a, hsa-mir-5583-2, hsa-mir-549a, hsa-mir-657, hsa-mir-324, hsa-mir-4644, hsa-mir-6859-1, hsa-mir-10396a, hsa-mir-4285, hsa-mir-5093, hsa-mir-1-2, hsa-mir-338, hsa-mir-1226, hsa-mir-301b, hsa-mir-4999, hsa-mir-760, hsa-mir-4804, hsa-mir-15a, hsa-mir-5189, hsa-mir-6877, hsa-mir-182, hsa-mir-1205, hsa-mir-4681, hsa-mir-4505, hsa-mir-6821,
hsa-mir-6719, hsa-mir-4435-2, hsa-mir-3915, hsa-mir-548t, hsa-mir-574, hsa-mir-4496, hsa-mir-6737, hsa-mir-7847, hsa-mir-8073, hsa-mir-7976, hsa-mir-4274, hsa-mir-6756, hsa-mir-4310, hsa-mir-128-2, hsa-mir-4640, hsa-mir-4648
